# Fetal retinoid syndrome

Organism: Homo sapiens
Source: Enrichr library Rare Diseases AutoRIF ARCHS4 Predictions
Set type: genes associated with a disease
Resource: https://amp.pharm.mssm.edu/geneshot/

Genes (200):
ABCD1, ACSL1, ADGRE5, ADH1A, AFM, AKT1, ALDH4A1, ANAPC2, ANXA11, AP5B1, AP5Z1, APH1A, APOA5, APOBR, AQP9, ARAP1, ARG1, ARHGAP27, ARHGEF11, ARHGEF2, ARRB2, BCL3, C4BPA, C6, C8A,
C8B, C9, CCR1, CD68, CEBPB, CERS2, CFHR2, CFHR5, CHMP4B, CHST11, CHST15, CLCN7, CPB2, CREG1, CSF2RB, CSK, CTDSP1, CTSS, CTSZ, CYP2C8, CYP2C9, CYP4A11, CYP4F3, CYTH1, DNM2,
DPYS, EFHD2, EHBP1L1, EHD1, ELF4, ELL, EML3, ESRRA, FBRS, FCGRT, FLVCR2, FMNL1, FURIN, GAA, GAK, GMIP, GNAI2, GNB2, GRINA, GRK2, GRK6, GRN, GYS2, HAO2, HCK,
HLA-A, HP, HPX, HSD17B6, IGF2R, IL10RA, IL13RA1, IL17RA, IL6R, ISY1-RAB43, ITGAX, ITIH1, ITIH4, KHNYN, KIAA2013, KLF13, KNG1, LAMP1, LGALS9, LILRB2, LILRB3, LITAF, LRG1, LRP10, LYN,
MAN2B1, MAP3K11, MAP3K3, MAPKAPK2, MAT1A, MBL2, MCL1, MGAT1, MOGS, MYO9B, NADK, NBEAL2, NCF2, NFKB2, NINJ1, NUCB1, OGFR, ORM1, ORM2, OSCAR, OTC, PACSIN2, PARP10, PICALM, PIK3R5,
PILRA, PIM3, PLEKHM2, PLEKHO2, PLG, PNPLA6, PPP1R18, PPP1R9B, PPP6R1, PRKCD, RAB35, RAB5C, RAPGEF1, RELB, RHOG, RIPK1, RNF19B, RP4-608O15.3, RP5-966M1.6, RPS6KA1, RXRA, SBNO2, SDF4, SECTM1, SERPINC1,
SH3BP1, SIGLEC9, SIRPA, SLC15A3, SLC22A1, SLC2A2, SMAP2, SPI1, SQOR, STAT6, STK40, STX11, STXBP2, SUN2, TAP1, TBC1D2B, TCIRG1, TGFB1, TGOLN2, THEMIS2, TICAM1, TLN1, TLR2, TLR8, TMBIM1,
TMEM127, TNFAIP2, TNFRSF14, TNFRSF1A, TNFRSF1B, TNIP1, TOM1, TRAPPC10, TRAPPC14, TRIM25, TYK2, TYMP, UGT1A4, UGT2B7, UNC93B1, UPF1, USF2, VASP, WDR81, WDTC1, WIPF1, ZC3H12A, ZDHHC5, ZNF710, ZNF865
